# superior endocardial cushion morphogenesis (GO:1905316)

Organism: Mus musculus
Source: miEAA, GO Annotations indirect mature

microRNAs (6):
mmu-miR-340-5p, mmu-miR-9-5p, mmu-miR-425-5p, mmu-miR-196a-5p, mmu-miR-196b-5p, mmu-miR-324-3p
